Organism: Homo sapiens
Source: Harmonizome dataset Tabula Sapiens Gene-Cell Associations
Set type: cell type
Association: gene-cell type associations by differential expression of gene across cell types
Measurement: gene expression by RNA-seq

Genes (100):
TMCC2 RHD SLC4A1 TRIM58 RHAG CR1L TSPO2 YPEL4 RHCE GYPE HBZ HMBS GYPB SPTA1 HEMGN RUNDC3A ANK1 ALAS2 FECH EPB42 SLC25A37 KLF1 SNCA HBQ1 AHSP
HBA2 HBA1 PHOSPHO1 NATD1 CA1 SPTB MFSD2B OSBP2 BPGM SLFN14 TPM1 TFR2 HACD1 GMPR TRIM10 CSTB MYL4 RBM38 RFESD STRADB ACP5 ATP1B2 CA2 PDZK1IP1 GATA1
TMOD1 FHDC1 TAL1 ABCG2 XPO7 APOBEC2 C1QB RNF152 DNAJC6 TMEM158 IFIT1B SLC25A39 TESC KCNH2 MDH1 DACT3 COL1A1 DPF3 E2F2 SOX6 GFI1B NFE2 SLC2A1 EIF1AY MYH11
CCDC80 TPM2 XK SLC16A1 FTL ACTA2 GLRX5 KRT1 S100A9 MYL9 APOE C1QA MYH10 SUCLG1 GAS1 DCAF12 FABP4 S100A8 NT5M ANKRD9 ITLN1 PRDX2 DENND2C ACSL6 ATP2A2

Gene set: Thymus-erythrocyte
erythrocyte from thymus associated with CL_0000232 (Tabula Sapiens)
